# mRNA 5'-triphosphate monophosphatase activity

Organism: Sus scrofa
Source: Gene Ontology annotations
Aspect: molecular function
Evidence codes: IEA electronic annotation

A 5'-end triphospho-[mRNA] + H2O = a 5'-end diphospho-[mRNA] + H+ + phosphate.

Genes annotated directly (1):
- RNGTT (RNA guanylyltransferase and 5'-phosphatase): enables, IEA

Identifier: GO:0140818
Synonyms: mRNA 5'-phosphatase activity
Parent terms: is a polynucleotide 5'-phosphatase activity; is a pyrophosphatase activity; is a catalytic activity, acting on RNA
